Organism: Homo sapiens
Source: Harmonizome dataset GO Molecular Function Annotations 2015
Set type: molecular function

Genes (8):
KMT2A, HMGA2, CRIP1, PAX6, HAND2, POU3F4, HMGA1, MEF2C

Gene list: at dna binding
Interacting selectively and non-covalently with oligo(A) and oligo(T) tracts of DNA (AT DNA). (Gene Ontology, GO_0003680)
Link: http://amigo.geneontology.org/amigo/term/GO:0003680
